# protein localization to cell periphery

Organism: Homo sapiens
Source: Harmonizome dataset GO Biological Process Annotations 2023
Set type: biological process
Association: gene-biological process associations from curated gene annotations
Measurement: association by literature curation

Genes (143):
ABCA12 ACTN2 ADIPOQ ANK1 ANK2 ANK3 AP4M1 ARL3 ATP1B1 ATP1B3 BSG C2CD5 CACNB2 CACNB3 CAV1 CAV3 CD81 CDH1 CLASP2 CRB3 DENND4C DLG1 DPP10 DPP6 EFR3A
EFR3B EHD1 EHD2 EHD3 EHD4 EMP2 EPB41L3 EPHA2 EZR F11R FCHO2 FGF13 FLNA FLOT1 FLOT2 FYB1 FYB2 GAK GAS6 HYCC1 HYCC2 IKBKB INPP5K ITGB1BP1 JUP
KCNB1 KCNB2 KCNIP3 KCNIP4 LIN7A LIN7B LIN7C LRP6 LRPAP1 MAP7 MRAP2 MYADM MYO5A NHERF1 NHERF2 NHERF4 NKD2 P2RY1 PACS1 PACS2 PACSIN1 PALS1 PDZD11 PDZK1 PDZK1P1
PIGW PIP5K1A PKP2 PKP3 PLEKHF1 PPIL2 PRAM1 PRPH2 PSMD10 PTCH1 RAB10 RAB11A RAB12 RAB13 RAB29 RAB34 RAB3A RAB3B RAB3C RAB3D RAB40A RAB40AL RAB40B RAB40C RAB8A
RAB8B RABEP1 RAMP1 RAMP2 RAMP3 RAP1A RAP2A RAPGEF2 RAPGEF6 RDX ROCK1 ROCK2 S100A10 SCN3B SEC16A SLMAP SMURF1 SPTBN1 SPTBN4 STXBP1 TESC TMED2 TMEM150A TMEM88 TNF
TNFRSF1A TNIK TRARG1 TSPAN14 TSPAN15 TSPAN33 TSPAN5 TTC7A TTC7B WDR19 WDR72 WNK3 ZDHHC2 ZDHHC22 ZDHHC23 ZDHHC3 ZDHHC7 ZFYVE27

Link: http://amigo.geneontology.org/amigo/term/GO_1990778
